GO term: potassium channel activator activity
Species: Mus musculus
Database: Gene Ontology annotations
Description: Binds to and increases the activity of a potassium channel, resulting in its opening.
Identifier: GO:0099104
Parent terms: is a potassium channel regulator activity; is a channel activator activity
Aspect: molecular function
Evidence codes: IBA biological aspect of ancestor; IEA electronic annotation; IMP mutant phenotype; ISO sequence orthology; ISS sequence or structural similarity

Genes annotated directly (12):
- Ank2 (ankyrin 2, brain): enables, IMP (occurs in heart) PMID:20610380
- Lrrc38 (leucine rich repeat containing 38): enables, IBA; ISO
- Gnb1 (guanine nucleotide binding protein (G protein), beta 1): enables, ISS; IEA; ISO
- Gnao1 (guanine nucleotide binding protein, alpha O): enables, IMP (part of negative regulation of insulin secretion) PMID:21220323
- Akt1 (Akt serine/threonine kinase 1): enables, ISS; IEA; ISO
- Akap9 (A kinase anchor protein 9): enables, ISO
- Lrrc55 (leucine rich repeat containing 55): enables, IBA; ISO
- Gng2 (guanine nucleotide binding protein (G protein), gamma 2): enables, ISS; IEA; ISO
- Fhl1 (four and a half LIM domains 1): enables, ISO
- Lrrc26 (leucine rich repeat containing 26): enables, IBA; IEA; ISO
- Abcc9 (ATP-binding cassette, sub-family C member 9): enables, ISO
- Lrrc52 (leucine rich repeat containing 52): enables, IBA; IEA; ISO
